# TG(20:1(11Z)/20:3(5Z,8Z,11Z)/o-18:0)

Organism: Homo sapiens
Source: Harmonizome dataset HMDB Metabolites of Enzymes
Set type: metabolite
Association: protein-metabolite associations by manual literature curation
Measurement: association by literature curation

Genes (34):
- APOC3 (apolipoprotein C3)
- MTTP (microsomal triglyceride transfer protein)
- CPT1A (carnitine palmitoyltransferase 1A)
- MGLL (monoglyceride lipase)
- P4HB (prolyl 4-hydroxylase subunit beta)
- APOA4 (apolipoprotein A4)
- APOB (apolipoprotein B)
- APOA1 (apolipoprotein A1)
- CD36 (CD36 molecule (CD36 blood group))
- MOGAT2 (monoacylglycerol O-acyltransferase 2)
- SLC27A1 (solute carrier family 27 member 1)
- CETP (cholesteryl ester transfer protein)
- MOGAT3 (monoacylglycerol O-acyltransferase 3)
- DGAT1 (diacylglycerol O-acyltransferase 1)
- PNPLA3 (patatin like domain 3, 1-acylglycerol-3-phosphate O-acyltransferase)
- MOGAT1 (monoacylglycerol O-acyltransferase 1)
- LIPC (lipase C, hepatic type)
- CES1 (carboxylesterase 1)
- APOA5 (apolipoprotein A5)
- CPT1B (carnitine palmitoyltransferase 1B)
- APOE (apolipoprotein E)
- PLB1 (phospholipase B1)
- LIPG (lipase G, endothelial type)
- PNLIPRP1 (pancreatic lipase related protein 1)
- DGAT2 (diacylglycerol O-acyltransferase 2)
- LIPF (lipase F, gastric type)
- LIPE (lipase E, hormone sensitive type)
- CEL (carboxyl ester lipase)
- LPL (lipoprotein lipase)
- PNLIPRP2 (pancreatic lipase related protein 2 (gene/pseudogene))
- CPT2 (carnitine palmitoyltransferase 2)
- LIPA (lipase A, lysosomal acid type)
- PNLIP (pancreatic lipase)
- PNPLA4 (patatin like domain 4, phospholipase and triacylglycerol lipase)

Link: http://www.hmdb.ca/metabolites/HMDB50546
